Organism: Homo sapiens
Source: Enrichr library Rare Diseases AutoRIF ARCHS4 Predictions
Set type: genes associated with a disease
Resource: https://amp.pharm.mssm.edu/geneshot/

Genes (200):
FOSL2, ZNF592, SPHK1, WDR81, TOM1, LGALS9, GRINA, TRAF1, HLA-E, PFKFB3, AP5B1, DOCK2, SEPTIN9, MMP19, SBNO2, ADORA2A, TCIRG1, TNFRSF1B, HLA-B, ELL, TICAM1, CAPZB, LAPTM5, RNF19B, SUPT6H,
SH3BP1, AMPD3, KLF13, STX11, FBRS, CEBPB, TYK2, TNIP1, MOB3C, ZC3H12A, TNFRSF14, GRN, CHPF2, CYBA, MGAT1, ADAM8, STK40, ISY1-RAB43, KDM2A, ATXN7L3, FMNL1, SIGLEC9, VASP, PNPLA6, RELB,
RIPK1, GMIP, TNFRSF1A, ELF4, GPR84, TMEM259, RAB5C, MSN, ARHGAP31, TRAPPC10, LRP10, ARHGEF11, TGFB1, EML3, TNFAIP2, PLEKHO1, DHX58, TYMP, RAB35, EHBP1L1, PLAUR, RPS6KA1, PML, MAP3K3, TGOLN2,
GBP2, NFKB1, NCKAP1L, PIK3R5, ARAP1, PBX2, TAP1, PARP10, TEP1, CMTR1, MAP2K3, LILRB3, EHD1, STAT5A, ACSL1, TBC1D2B, ANAPC2, ARHGAP45, ICAM1, DNM2, EMILIN2, USP12, ARRB2, PTPN1, NINJ1,
BCL3, ABCC1, GRAMD1A, ANXA11, MAN2B1, LYN, MYO1G, SQOR, CLCN7, OGFR, KHNYN, OSCAR, SMAP2, METRNL, UNC93B1, RIN3, HCLS1, ARHGEF2, STXBP2, SDF4, SPI1, TRIM25, ZNF710, FCGRT, TFE3,
HELZ2, PIK3AP1, CCR5, CTSZ, GRK2, FLII, SZRD1, ZDHHC5, PPP1R18, HLA-A, MCL1, CD4, GAK, PLEKHM2, PRKCD, CSK, SIRPA, WDR1, ZYX, PPP6R1, MAPKAPK2, HCK, TMEM127, AP5Z1, NADK,
IL10RA, ITGAX, SRC, MYH9, GNAI2, CTDSP1, FERMT3, IRF5, NCF2, WIPF1, PLEKHO2, EFHD2, CHST11, RHOG, ARHGAP30, TLR2, PLCB2, UPF1, ADGRE2, PACS1, CYTH1, FURIN, LITAF, IL4R, MYO9B,
PILRA, PPP1R9B, CHMP4B, NUCB1, CYTH4, LAMP1, SUN2, IGF2R, RAPGEF1, NBEAL2, REXO1, CD68, STAT6, PLXND1, TLN1, PIM3, SIPA1, THEMIS2, DENND5A, LRCH4, NFKB2, SLC15A3, ARHGAP4, LILRB2, SIGLEC1

Gene set: Philadelphia-negative chronic myeloid leukemia
